Organism: Mus musculus (genes given as human orthologs)
Source: Harmonizome dataset MPO Gene-Phenotype Associations
Set type: phenotype
Association: gene-phenotype associations from phenotyping studies of knockout mice
Measurement: association by various assays depending on phenotype

Genes (123):
ABCA4, ACER1, ACTN4, ALDH16A1, AP3D1, APOE, ARHGAP25, ARHGAP35, ASNS, ATP8A1, ATP8A2, B4GALNT3, BBS4, BEST1, BLOC1S4, BLOC1S5, BMP7, C1QTNF5, CASP3, CCL13, CCR2, CDKN1B, CDKN2A, CFAP36, CFH,
CHM, CLCN2, CLCN7, CLN8, CRB1, CRB2, CRX, CSNK2A1, CTNS, DCC, DTNBP1, EFEMP1, ELOVL4, FAM151B, FAT1, FGF10, GAS1, GNPAT, GPR143, GSK3A, HPS3, HPS4, HS2ST1, KDM4D, KITLG,
KXD1, LCA5, LDLR, LMO7, LRP5, LYST, MAB21L2, MAP3K1, MED1, MERTK, MFRP, MITF, MRPL10, MSX2, MYO7A, NAGLU, NDP, NPHP4, OAT, OTX2, PAX2, PAX6, PDGFB, PDGFC, PEDS1,
PHACTR4, PIAS2, PKNOX1, PMEL, PRIMPOL, PROM1, PRPF3, PRPF31, PRPF8, PRPH2, RBP1, RETREG3, RHO, RPE65, RS1, RTBDN, RUNDC1, SAXO6, SECISBP2, SEMA4A, SERPINF1, SETD4, SETMAR, SIRT1, SLC24A5,
SLC30A8, SLC35F6, SLC9A8, SMOC1, SOD2, STRA6, TBC1D32, TCF4, TCF7L1, TFAP2A, TIMP3, TLR4, TRAPPC6A, TSFM, TUB, TULP1, UNC119, VLDLR, VPS33A, VSX2, WHRN, XXYLT1, YDJC

Gene list: abnormal retinal pigment epithelium morphology
any structural anomaly in the epithelial layer of the retina composed of cells containing pigment granules (Mammalian Phenotype Ontology, MP_0005201)
Link: http://www.informatics.jax.org/searches/Phat.cgi?id=MP:0005201
